Organism: Caenorhabditis elegans
Source: WormBase anatomy annotations

Genes expressed here (20):
- unc-120 (Serum response factor homolog): WBPaper00053557 | enriched, WBPaper00065841
- pha-4 (Defective pharyngeal development protein 4): WBPaper00003068 | enriched, WBPaper00065841
- vav-1 (Protein vav;Protein vav-1): WBPaper00026850
- xrn-2 (5'-3' exoribonuclease 2 homolog): WBPaper00026763
- mlt-10 (Molting protein mlt-10): WBPaper00036066
- cyp-33E2 (CYtochrome P450 family): WBPaper00038127 | enriched, WBPaper00065841
- tat-3 (Phospholipid-transporting ATPase): WBPaper00032240 | enriched, WBPaper00065841
- marg-1: enriched, WBPaper00065841 | uncertain, WBPaper00046090
- frm-2 (Moesin/ezrin/radixin homolog 1): WBPaper00056081
- aak-2 (5'-AMP-activated protein kinase catalytic subunit alpha-2): WBPaper00044832
- aakg-5 (CBS domain-containing protein): WBPaper00044832
- pha-2 (Homeobox protein HEX homolog pha-2): WBPaper00024328 | enriched, WBPaper00065841 | partial, WBPaper00024328
- peb-1 (FLYWCH-type zinc finger-containing protein peb-1): WBPaper00004526
- agr-1 (Agrin): WBPaper00030960 | enriched, WBPaper00065841
- let-413 (PDZ domain-containing protein;Protein Scribble homolog let-413): WBPaper00004214
- F10C2.5 (alpha-1,2-Mannosidase): WBPaper00062528
- inx-6 (Innexin-6): WBPaper00034741 | enriched, WBPaper00065841
- asps-1 (TUG ubiquitin-like domain-containing protein): WBPaper00038444
- ceh-22 (Homeobox domain-containing protein;Homeobox protein ceh-22): WBPaper00005167 | enriched, WBPaper00065841 | uncertain, WBPaper00006411
- dlg-1 (Disks large homolog 1): WBPaper00004983

Genes expressed here: WBPaper00034741 (5):
- inx-10 (Innexin;Innexin-10)
- inx-11 (Innexin;Innexin-11)
- inx-20 (Innexin)
- inx-3 (Innexin-3)
- inx-7 (Innexin;Innexin-7)

Genes expressed here: enriched, WBPaper00065841 (434):
aat-1, abf-5, abf-6, acp-7, adh-1, adss-1, ajm-1, amx-2, anmt-2, ant-1.2, appg-1, aqp-1, asns-1, atln-2, avr-15, B0218.5, B0228.9, B0393.9, bcmo-2, best-15, bus-19, C01B10.3, C01G10.15, C01G10.17, C01G10.4,
C01G10.5, C02B8.12, C04A2.15, C04F12.8, C05A9.2, C05C12.4, C05D12.2, C06A8.6, C07E3.3, C08G5.7, C09D4.1, C09F12.2, C18A11.1, C18E9.9, C24H12.1, C25D7.5, C27A2.12, C27H5.2, C30F2.2, C30G12.11, C30G4.4, C34E11.2, C37C3.12, C38C3.4, C38H2.3,
C44C10.9, C45B11.6, C45G9.6, C47E8.9, C50B8.5, C50B8.6, C51E3.10, C51E3.9, C53B7.3, C54D10.10, C54E4.4, C55A6.6, cal-3, cdc-50.B, cdd-1, ceh-2, ceh-34, ceh-45, cepr-104.2, cest-12, cest-28, cest-35.1, cgt-3, clec-265, clik-2,
clik-3, cpg-18, cpg-22, cpn-4, crim-1, ctg-2, cyp-13A12, cyp-13A2, cyp-13A5, cyp-33C5, cyp-34A5, D1053.3, D1054.8, D1086.18, dao-6, dhs-2, dhs-20, dlc-5, dmd-8, dpyd-1, dve-1, elo-6, elt-4, enpp-1, ent-4,
ergi-1, exc-5, eya-1, F07C3.9, F09B12.7, F09C6.11, F09C6.12, F09C6.13, F09C6.3, F09F9.1, F10A3.17, F11E6.8, F13C5.5, F13D11.3, F14H12.3, F16F9.1, F18G5.6, F20B10.3, F20D6.5, F22F4.9, F22H10.2, F23H12.3, F26E4.7, F26F2.8, F27D9.7,
F28B4.4, F28H7.2, F31D4.8, F31E3.2, F32A5.4, F35G2.1, F36F2.1, F38H4.3, F39E9.8, F40F9.10, F40G12.2, F41C3.8, F41E6.15, F41H10.5, F43D2.6, F43G6.16, F47G9.4, F48F5.6, F49B2.6, F49C12.4, F49C12.6, F49C12.7, F53A9.7, F53A9.9, F53B3.3,
F53G12.18, F54B8.4, F54C8.6, F54D1.6, F54D5.15, F55A4.7, F55D12.2, F55D12.5, F56C9.8, F56D5.3, F58E6.11, F59B1.10, F59B10.3, F59D12.2, F59F5.5, faah-1, fath-1, fbxa-29, fbxa-45, fbxa-71, fbxc-55, fcmt-1, fipr-1, fipr-10, fipr-2,
fipr-3, fipr-8, fmo-2, frpr-4, gon-2, gpa-1, gpx-3, gpx-5, gspd-1, gsr-1, gst-20, gst-24, gst-27, gst-44, gst-7, gtr-1, hpo-26, hsp-12.2, hsp-16.20, hsp-17, hsp-43, htrl-1, idpp-1, idpp-10, idpp-14,
idpp-15, idpp-16, idpp-4, ifa-1, ifas-2, ifb-1, ifc-2, ikb-1, ipmk-1, irld-8, K04G2.12, K06A9.2, K07A12.8, K10H10.12, K11H12.5, ketn-1, kin-36, kin-9, lact-3, lact-6, lagr-1, lam-3, lbp-5, lec-7, lem-3,
let-522, let-805, lgc-11, lgx-1, lido-17, lido-6, lim-8, lin-3, lin-33, linc-109, linc-46, linc-87, lips-17, lurp-1, M03D4.4, M110.10, madf-5, math-49, mlp-1, mxt-1, myo-1, myo-2, myo-5, myo-6, nadk-1,
nas-15, ncam-1, ncx-10, ncx-8, ncx-9, nhl-1, nhr-10, nhr-117, nhr-120, nhr-130, nhr-194, nhr-201, nhr-202, nhr-206, nhr-212, nhr-213, nhr-219, nhr-225, nhr-231, nhr-237, nhr-260, nhr-28, nhr-53, nhr-54, nhr-7,
npr-41, nspg-4, nspg-5, oig-3, osta-1, otpl-2, pgp-13, pgp-14, pho-4, piit-1, pnc-1, pqn-31, pqn-35, pqn-36, pqn-74, pqn-89, pqn-94, pudl-1, R02C2.7, R07B1.11, R08F11.4, R09F10.8, R10D12.7, rga-5, rig-3,
rtkn-1, sdz-8, sel-15, set-30, shn-1, sma-5, sms-5, sox-2, sox-3, spi-2, spin-2, sptl-2, src-2, sre-3, srlf-12, srlf-19, srlf-3, srlf-35, srlf-36, srlf-37, srr-3, srr-4, srt-65, sssh-1, stdh-4,
str-125, strm-1, sulp-5, T03F1.11, T05F1.8, T05H4.15, T07F10.3, T07F12.1, T09B4.4, T10C6.15, T16H12.9, T18D3.5, T19E7.6, T20B5.2, T21D12.12, T23B3.2, T23E7.2, T25G12.11, taf-7.1, tat-2, tmd-2, tnc-2, tni-4, tnt-3, tnt-4,
tsp-15, tsp-16, tsp-3, ttc-36, ttr-21, ttr-23, ttr-26, ttr-27, ttr-28, ttr-29, ttr-33, twk-21, txt-5, uda-1, ugt-11, ugt-2, ugt-24, ugt-61, unc-52, unc-96, valv-1, vamp-8, VF13D12L.3, W01A8.8, W01D2.6,
W02F12.2, W02F12.8, W03F8.6, W03F9.4, W03G1.5, W03G9.10, W04B5.3, W06H8.2, W09C2.7, W09G12.7, W10C8.4, W10C8.5, W10C8.6, W10D9.1, W10D9.2, Y10G11A.1, Y116A8B.4, Y116A8C.29, Y22D7AR.6, Y24F12A.3, Y37D8A.16, Y38H6C.23, Y41C4A.11, Y41G9A.5, Y45F10D.2,
Y46H3A.4, Y49A3A.4, Y50E8A.5, Y51H7BR.4, Y54G2A.48, Y55D5A.4, Y57G11B.2, Y60A3A.21, Y65B4BR.1, Y70C5C.1, Y73B6A.3, Y73F4A.2, Y73F4A.3, Y7A5A.11, Y7A5A.22, Y87G2A.19, Y9D1A.2, ZC116.1, ZC116.5, ZC247.2, ZC328.3, ZC449.5, ZC455.1, ZK262.2, ZK328.6,
ZK384.7, ZK470.6, ZK622.4, ZK742.4, ZK792.4, ZK809.8, ZK836.3, ZK863.8, ztf-2

Further genes annotated to more specific terms (8):
pax-1, smoc-1, lev-11, unc-32, prdx-2, his-9, dgn-1, ref-1

Structure: pharyngeal epithelial cell
cell that makes up epithelium in pharynx.
Identifier: WBbt:0005459
Parent terms: is a pharyngeal cell; is a interfacial epithelial cell
Child terms with annotated genes: e3 (4); e2 (206); e1 (4)
